# L-lactate dehydrogenase (NAD+) activity

Organism: Homo sapiens
Source: Gene Ontology annotations
Aspect: molecular function
Evidence codes: EXP inferred from experiment; IBA biological aspect of ancestor; IDA direct assay; IEA electronic annotation; IMP mutant phenotype; NAS non-traceable author statement; TAS traceable author statement

Catalysis of the reaction: (S)-lactate + NAD+ = pyruvate + NADH + H+.

Genes annotated directly (5):
- LDHA (lactate dehydrogenase A): enables, EXP PMID:11276087; NAS PMID:1953713; TAS PMID:2334430; IMP PMID:34381247; 2 more
- LDHAL6A (lactate dehydrogenase A like 6A): enables, IDA PMID:18351441; IEA; IBA
- LDHAL6B (lactate dehydrogenase A like 6B): enables, TAS; IEA; IBA
- LDHB (lactate dehydrogenase B): enables, EXP PMID:11276087; IDA PMID:27618187; TAS PMID:8314553; IEA; 1 more
- LDHC (lactate dehydrogenase C): enables, IDA PMID:35646544; IEA; IBA

Complexes and other annotated entities (4):
- L-lactate dehydrogenase complex, LDHAL6B variant: enables, IDA PMID:18351441
- L-lactate dehydrogenase B complex: enables, IDA PMID:15117937
- L-lactate dehydrogenase C complex: enables, NAS PMID:33505966
- L-lactate dehydrogenase A complex: enables, IDA PMID:24816116

Identifier: GO:0004459
Parent terms: is a L-2-hydroxycarboxylate dehydrogenase (NAD+) activity; is a L-lactate dehydrogenase activity
